NONMMUG016449
Mus musculus, miEAA, NPInter mature

microRNAs (5):
- mmu-miR-376b-3p
- mmu-miR-7061-3p
- mmu-miR-216a-5p
- mmu-miR-216b-5p
- mmu-miR-19b-3p
